Organism: Homo sapiens
Source: ChEA3 tissue library, cervix
Content: genes co-expressed with the factor in samples of this tissue

Co-expressed genes (300):
PCDHB12, PLPPR4, TUSC3, EPHA7, HMGCLL1, CLGN, EPHA6, PCDHB8, PRDM13, CPE, PCDHB15, LYLDT1, C8orf88, SLC4A4, RP11-495P10.9, SLC16A14, PRTFDC1, RP11-1252D15.1, BX842568.2, ME1, PCDHB10, CTD-2108O9.4, ADAMTS3, TPT1P8, CH17-140K24.5,
XKRX, NOX1, TRBV26OR9-2, RP11-452G18.2, RPSAP44, CLYBL, AC108463.2, TAF7L, ASNS, CR2, RP11-21I4.3, POGLUT2, STAC, GABRG1, MAGEA11, AL022344.2, RP3-407E4.2, AMBP, SEPTIN14P8, CSAG2, KCNU1, CFH, SLC2A13, SPOCK3, NNT,
PCDHB18P, C1GALT1C1L, RPL23AP94, RP11-49I11.3, P4HA3, TCF12, EIF4A1P10, CCDC25, RNF182, ARL13A, RP11-927P21.11, FBXO4, AMTN, RNF212, RP3-341D10.1, AL772307.1, IDH1, IFNWP2, ARL2-SNX15, RAB31, TMEM237, SLC30A9, NRSN2, NAA11, NKAIN3,
CH17-8C20.4, DPPA2, ZC3H7A, ABCC6P2, PGD, RP11-514O12.4, CTD-2282P23.1, FARSB, AC000041.8, SEL1L3, RFLNB, RP11-261C10.8, GNAT2, COL25A1, LMX1A, WDR72, ARHGEF33, XPO7, CKS1B, METTL9, PMVK, PLEKHA2, MFAP2, ALPL, PSPHP1,
DNAJC1, ERVV-1, AHCYL2, ELP2, CNOT7, RP11-208G20.2, SNURF, GULP1, RP11-493L12.6, AC000041.10, PSAT1, MKX, ACO1, PCDHGB1, DCTN4, H2AZ2, VIPAS39, EXOC4, TNFRSF19, HAX1, RPL9P8, CAMLG, MAP2, HSD17B4, YARS1,
OXCT1, HORMAD1, HADH, PRAF2, CLPSL2, ODAD2, SLC7A11, OPN1SW, HAUS4, GLRB, ALX4, NPY1R, LUZP2, RP11-374M1.7, HMGN1P11, VPS45, ANO4, CCNG1, AC008914.1, LTAP1, AC011043.1, AC108448.2, PPIC, ASNSD1, CGREF1,
PABPC4L, EPHA5, UGT2B4, CCNB1IP1, IMMP2L, PSPH, RHOBTB3, BP-21201H5.1, HPF1, RAB28, VCX, ATPAF1, PDSS2, ITGBL1, TNFSF4, P3H3, NQO1, SGCE, FAM13C, AKR1C7P, AIF1L, SCARA5, ADAM12, BOD1, NFU1,
EFHD1, RP11-963H1.1, RP11-111F5.2, RP11-143E21.1, TRPC3, CTD-2138O14.1, TSPAN18, RTL8B, SPMAP2L, SLC35B4, RP13-1032I1.10, INTS9, POU2AF3, NDUFS1, CERS2, SARS1, RP11-335M9.1, OLFM1, LGI3, RP11-475I24.1, NAP1L5, XRCC5, PPM1AP1, IL31RA, TRBV26,
SNX7, PRKCZ, SRP72, EEF1B2, OR8S1, KLF12, RP1-37N7.5, PRKAG1, DHFR, TRPA1, TMEM38A, SHISA3, HSPD1, CTB-164L20.1, SEMA3A, PLCB4, PITPNC1, PCGF7P, FAM117B, GLUD1, ARNT, CSAG3, XPOTP1, SNAPIN, MSRB2,
GRSF1, NECAB1, ADGRF5P1, HBE1, STRADB, NPR3, RP11-598P20.5, PBK, TBXT, PSMD5, RP1-73A14.1, HNRNPA1P4, STYXL1, ETF1, KLHL13, ROBO2, ANGPT1, ALKBH3, NEK2P2, RPS3A, PLA2G4A, COQ3, SUCLG1, CACNA2D1, GOLGA6L3P,
AC012512.1, RP11-187C18.3, BACE1, FKBP9, PITHD1, RTN4IP1, AC011225.1, KLHL41, LCMT1, ART2P, DTX3, DCAF11, OR7E148P, PPP2R2A, PLAAT1, SLC25A3, RP11-463C8.5, RP11-290P14.2, ARF4, EIF4A1P2, LPL, CUL3, PGRMC1, ZAR1, TMEM106C,
RP3-432I18.1, AC013264.1, RP11-371A22.1, ARMCX2, COL3A1, DNM1, RFX5, RPSAP70, KLHDC8B, NFIX, EIF3F, GRM8, NDRG3, CTTNBP2, CLCN3, VAMP7, CYP51A1, TSEN15, RP11-109L13.1, GAR1, PCDHB7, AK3P4, SLC31A1, ADGRL4, UNC13B

Transcription factor: ZNF385B (zinc finger protein 385B)
